# Beta oxidation of myristoyl-CoA to lauroyl-CoA

Organism: Rattus norvegicus
Source: Reactome, Enrichment Map gene sets
Note: members projected from human orthologs

Genes (3):
- Acadl (acyl-CoA dehydrogenase, long chain)
- Hadha (hydroxyacyl-CoA dehydrogenase trifunctional multienzyme complex subunit alpha)
- Hadhb (hydroxyacyl-CoA dehydrogenase trifunctional multienzyme complex subunit beta)

Identifier: 10184117
